Asparagine N-linked glycosylation
Homo sapiens, Harmonizome dataset Reactome Pathways 2024

Link: https://reactome.org/PathwayBrowser/#/R-HSA-446203
Set type: pathway
Association: protein-pathway associations from curated pathways
Measurement: association by literature curation

Genes (306):
INS, ST6GAL1, ANKRD28, TUBB8B, COG4, ANK2, EDEM3, CMAS, ST3GAL2, MGAT4C, SEC22A, TRIM13, LMAN2, ST8SIA2, FPGT, ST8SIA6, FOLR1, ARF5, GNPNAT1, UGGT2, COG5, SERPINA1, UAP1, CAPZB, DHDDS,
DYNLL2, B4GALNT2, MANEA, MPDU1, STX5, ALG12, TUBA1B, MGAT2, YKT6, TUBA1C, GBF1, KDELR1, RNF185, PMM2, COG1, DCTN2, RPN2, SPTBN1, TUBB6, CANX, GLB1, AMDHD2, GMPPB, SEC31A, NSF,
ST6GALNAC3, UMOD, CAPZA3, TGFA, UBB, ALG10B, ST6GALNAC6, COPB2, TRAPPC5, STX17, DAD1, FUOM, BET1, COPE, TUBA3E, TUSC3, RAB1A, CHST8, TUBB4A, SAR1B, CNIH3, EDEM1, VCP, NEU1, TRAPPC10,
SLC35C1, PPP6R3, B4GALT6, USO1, LMAN2L, COPB1, NPL, TRAPPC6A, NUS1, SRD5A3, GMDS, GORASP1, COG3, B4GALT2, MAN1C1, BET1L, ST6GALNAC4, GOLGB1, SPTBN4, PGM3, SEC31B, ST3GAL4, NAPA, MOGS, MAN2A1,
ALG2, UGGT1, B4GALT1, SPTBN5, SEC16A, TRAPPC2, B4GALT4, TRAPPC3, CNIH1, ALG13, LHB, ARFGAP1, GOLGA2, RPS27A, B4GALT5, PDIA3, PMM1, TUBB3, ALG1, DPM3, ALG9, DOLK, COL7A1, CALR, GMPPA,
COG2, NEU2, GFPT1, ST3GAL6, ST6GALNAC2, SPTA1, ALG6, TMED3, TMED9, MCFD2, RNF5, TMED2, TUBB8, MVD, AREG, UBXN1, COPG2, COG7, CNIH2, NUDT14, SEC24D, ALG3, GFUS, ARFGAP2, MGAT3,
NANS, PSMC1, COPG1, EDEM2, ST3GAL3, COG8, ST8SIA1, MGAT4B, COG6, F8, SEC24A, GOSR1, RNF103, DOLPP1, ALG11, SEC23IP, AMFR, ACTR1A, PPP6C, NAGK, CTSA, CAPZA1, ARFGAP3, SPTAN1, SEC22B,
FUT8, ANK1, LMAN1L, COPZ2, OS9, UBC, TRAPPC1, CAPZA2, GRIA1, RAD23B, SLC17A5, NEU3, DYNC1LI2, FUT3, NGLY1, DCTN4, DPM2, DYNLL1, SCFD1, ALG8, SEC23A, TMEM115, MAN1B1, TUBAL3, KDELR2,
ST8SIA3, ST6GALNAC1, STT3A, TUBA1A, RFT1, DCTN1, DERL1, COPZ1, FUCA1, TUBA4B, TUBA3C, KDELR3, NAPB, ST3GAL1, ACTR10, ST6GALNAC5, DYNC1H1, CSNK1D, MAGT1, CTSZ, SEC16B, ST8SIA5, ARCN1, LMAN1, GANAB,
DYNC1LI1, NEU4, ARF4, TRAPPC2L, TUBB1, PREB, ANK3, CHST10, DYNC1I2, DYNC1I1, COPA, CGA, PPP6R1, TUBA4A, MLEC, TRAPPC4, CD59, TBC1D20, TRAPPC9, PRKCSH, TUBB4B, CD55, ENGASE, TRAPPC6B, HK1,
GNE, DCTN3, TFG, SEC13, TUBA8, SEC24C, TUBB2B, SYVN1, ST8SIA4, DDOST, MAN1A1, GFPT2, MPI, ASGR1, F5, TMED7, DCTN5, MAN2A2, TUBB2A, MAN1A2, SEC22C, SPTBN2, MGAT4A, CTSC, UBA52,
RENBP, ALG5, DPM1, TMED10, NAPG, B4GALT3, ARF1, SLC35A1, ALG10, ALG14, DERL2, SEC24B, FCSK, SPTB, DPAGT1, MIA2, MGAT1, MIA3, RPN1, DCTN6, NANP, MGAT5, RAB1B, ST6GAL2, ST3GAL5,
MARCHF6, ARF3, ASGR2, SEL1L, RNF139, GOSR2
